Organism: Homo sapiens
Source: Probes & Drugs

Targets (13):
- CYP2D6 (cytochrome P450 family 2 subfamily D member 6 (gene/pseudogene)): biochemical pActivity 4.4
- MTNR1B (melatonin receptor 1B): antagonist; biochemical pActivity 8.0; cellular pActivity 8.03
- ALDH1A1 (aldehyde dehydrogenase 1 family member A1): biochemical pActivity 4.6
- LEF: biochemical pActivity 8.1
- CYP2C19 (cytochrome P450 family 2 subfamily C member 19): biochemical pActivity 4.7
- MTNR1C: biochemical pActivity 5.67
- CYP3A4 (cytochrome P450 family 3 subfamily A member 4): biochemical pActivity 6.1
- CYP1A2 (cytochrome P450 family 1 subfamily A member 2): biochemical pActivity 5.5
- MAPT (microtubule associated protein tau): biochemical pActivity 4.78
- ALOX15 (arachidonate 15-lipoxygenase): biochemical pActivity 4.8
- HPGD (15-hydroxyprostaglandin dehydrogenase): biochemical pActivity 4.8
- TSHR (thyroid stimulating hormone receptor): biochemical pActivity 4.5
- MTNR1A (melatonin receptor 1A): biochemical pActivity 6.08; cellular pActivity 6.08

Compound: DH 97
